Gene list: IRF1
Organism: Homo sapiens
Source: Harmonizome dataset ENCODE Transcription Factor Targets (part 2 of 4)
Set type: transcription factor
Association: target gene-transcription factor associations by binding of transcription factor near transcription start site of gene
Measurement: transcription factor DNA-binding by ChIP-seq
interferon regulatory factor 1. IRF1 encodes interferon regulatory factor 1, a member of the interferon regulatory transcription factor (IRF) family. IRF1 serves as an activator of interferons alpha and beta transcription, and in mouse it has been shown to be required for double-stranded RNA induction of these genes. IRF1 also functions as a transcription activator of genes induced by interferons alpha, beta, and gamma. Further, IRF1 has been shown to play roles in regulating apoptosis and tumor-suppressoion. [provided by RefSeq, Jul 2008] (NCBI Entrez Gene Database, 3659)
Link: http://www.ncbi.nlm.nih.gov/gene/3659

Genes, continued:
EIF3A, EIF3B, EIF3D, EIF3E, EIF3F, EIF3G, EIF3H, EIF3I, EIF3J, EIF3K, EIF3L, EIF3M, EIF4A1, EIF4A2, EIF4A3, EIF4B, EIF4E, EIF4E2, EIF4EBP1, EIF4EBP2, EIF4EBP3, EIF4ENIF1, EIF4G1, EIF4G2, EIF4G3,
EIF4H, EIF5, EIF5A, EIF5A2, EIF5B, EIF6, EIPR1, ELAC1, ELAC2, ELAPOR2, ELAVL1, ELAVL3, ELF1, ELF4, ELFN1, ELK1, ELK4, ELL, ELL2, ELL3, ELMO2, ELMOD1, ELMOD2, ELMOD3, ELOA,
ELOB, ELOC, ELOF1, ELOVL1, ELOVL3, ELOVL5, ELOVL6, ELOVL7, ELP1, ELP2, ELP3, ELP4, ELP5, ELP6, EMC1, EMC10, EMC2, EMC3, EMC4, EMC6, EMC7, EMC8, EMC9, EMD, EME1,
EME2, EMG1, EMID1, EMILIN2, EML1, EML2, EML3, EML4, EML6, EMP3, EMSY, EMX1, EN1, ENDOD1, ENDOG, ENDOV, ENGASE, ENHO, ENKUR, ENO1, ENO1-AS1, ENO2, ENO3, ENOPH1, ENOSF1,
ENOX2, ENPP1, ENPP3, ENSA, ENTPD2, ENTPD3-AS1, ENTPD4, ENTPD5, ENTPD6, ENTPD7, ENTPD8, ENTR1, ENTREP3, ENY2, EOGT, EOLA1, EOLA2, EP300, EP400, EP400P1, EPAS1, EPB41, EPB41L2, EPB41L4A-AS1, EPB41L5,
EPB42, EPC1, EPC2, EPCIP-AS1, EPDR1, EPG5, EPGN, EPHA4, EPHB3, EPHB4, EPHB6, EPHX1, EPHX2, EPM2A, EPM2AIP1, EPN1, EPOP, EPOR, EPPK1, EPRS1, EPS15, EPS15L1, EPS8L3, EPSTI1, ERAL1,
ERAP1, ERAP2, ERBB2, ERBB3, ERBIN, ERC1, ERCC1, ERCC2, ERCC3, ERCC5, ERCC6, ERCC6L, ERCC6L2, ERCC6L2-AS1, ERCC8, EREG, ERF, ERG28, ERGIC1, ERGIC2, ERGIC3, ERH, ERI1, ERI2, ERI3,
ERICH1, ERICH6, ERLEC1, ERLIN1, ERLIN2, ERMAP, ERMARD, ERMP1, ERN1, ERO1A, ERO1B, ERP29, ERP44, ERRFI1, ERV3-1, ERVK13-1, ESCO1, ESCO2, ESD, ESF1, ESPL1, ESPNL, ESR2, ESRRA, ESS2,
ESYT1, ESYT2, ETAA1, ETF1, ETFA, ETFB, ETFDH, ETFRF1, ETHE1, ETNK1, ETNK2, ETNPPL, ETS2, ETV1, ETV2, ETV3, ETV4, ETV5, ETV6, ETV7, EVI2A, EVI2B, EVI5, EVI5L, EWSR1,
EXD1, EXD2, EXD3, EXO1, EXOC1, EXOC2, EXOC3, EXOC3-AS1, EXOC3L1, EXOC3L4, EXOC4, EXOC5, EXOC6, EXOC6B, EXOC7, EXOC8, EXOG, EXOSC1, EXOSC10, EXOSC2, EXOSC3, EXOSC4, EXOSC5, EXOSC6, EXOSC7,
EXOSC8, EXOSC9, EXPH5, EXT1, EXTL2, EXTL3, EYA3, EZH1, EZH2, EZR, F11R, F12, F2R, F2RL2, F2RL3, F8, FA2H, FAABTP, FAAP100, FAAP24, FABP5, FABP5P3, FADD, FADS1, FADS3,
FAF1, FAF2, FAH, FAHD1, FAHD2A, FAM110A, FAM111A, FAM114A1, FAM114A2, FAM117A, FAM117B, FAM120A, FAM120AOS, FAM120B, FAM120C, FAM124B, FAM131A, FAM133B, FAM135A, FAM13A, FAM13B, FAM149B1, FAM156A, FAM161A, FAM161B,
FAM162A, FAM168A, FAM168B, FAM171A2, FAM174C, FAM177A1, FAM184A, FAM185A, FAM193B, FAM199X, FAM204A, FAM20B, FAM216A, FAM217B, FAM219A, FAM219B, FAM220A, FAM221B, FAM222A, FAM222B, FAM227B, FAM229B, FAM234A, FAM241A, FAM241B,
FAM24B, FAM24B-CUZD1, FAM32A, FAM3A, FAM3C, FAM47E, FAM53A, FAM53C, FAM76A, FAM76B, FAM78A, FAM78B, FAM81B, FAM86B1, FAM86C1P, FAM86C2P, FAM86DP, FAM86EP, FAM86FP, FAM86HP, FAM89A, FAM89B, FAM8A1, FAM91A1, FAN1,
FANCA, FANCB, FANCC, FANCD2, FANCE, FANCF, FANCG, FANCI, FANCL, FANCM, FANK1, FAR1, FARP2, FARS2, FARSA, FARSB, FAS, FAS-AS1, FASN, FASTK, FASTKD1, FASTKD2, FASTKD3, FASTKD4, FASTKD5,
FAT1, FAT3, FAU, FBF1, FBH1, FBL, FBXL12, FBXL13, FBXL14, FBXL15, FBXL17, FBXL18, FBXL19, FBXL19-AS1, FBXL2, FBXL20, FBXL3, FBXL4, FBXL5, FBXL6, FBXL8, FBXL9P, FBXO11, FBXO15, FBXO17,
FBXO21, FBXO22, FBXO24, FBXO25, FBXO27, FBXO28, FBXO3, FBXO30, FBXO31, FBXO33, FBXO34, FBXO36, FBXO38, FBXO4, FBXO42, FBXO43, FBXO45, FBXO46, FBXO48, FBXO5, FBXO7, FBXO8, FBXO9, FBXW11, FBXW2,
FBXW4, FBXW4P1, FBXW5, FBXW7, FBXW8, FBXW9, FCF1, FCGR2A, FCHO1, FCHO2, FCHSD1, FCHSD2, FCSK, FDFT1, FDPS, FDX1, FDX2, FDXACB1, FDXR, FECH, FEM1A, FEM1B, FEM1C, FEN1, FER,
FER1L4, FERMT3, FERRY3, FES, FEZ2, FGD2, FGD6, FGF13, FGF14-IT1, FGF2, FGF21, FGF22, FGF7, FGFBP3, FGFR1, FGFR1OP2, FGFR2, FGFR3, FGFR4, FGFRL1, FGGY, FH, FHAD1, FHIP1B, FHIP2A,
FHIP2B, FHIT, FHL3, FHOD1, FIBP, FICD, FIG4, FIGNL1, FILIP1L, FIP1L1, FIRRM, FIS1, FITM2, FIZ1, FKBP14, FKBP15, FKBP1A, FKBP1A-SDCBP2, FKBP1B, FKBP2, FKBP3, FKBP4, FKBP5, FKBP7, FKBP8,
FKBP9, FKBPL, FKRP, FKTN, FLAD1, FLCN, FLII, FLJ13224, FLJ21408, FLJ30679, FLJ33534, FLJ36000, FLJ36777, FLJ37035, FLJ42351, FLNB, FLNC, FLOT2, FLT3LG, FLVCR1, FLVCR1-DT, FLYWCH1, FLYWCH2, FMC1, FMNL2,
FMNL3, FMO4, FMO9P, FMR1, FMR1-AS1, FN3KRP, FNBP1, FNBP1L, FNBP4, FNDC11, FNDC3A, FNDC3B, FNDC4, FNDC8, FNIP1, FNIP2, FNTA, FOLR2, FOS, FOSB, FOSL1, FOSL2, FOXA1, FOXA3, FOXC1,
FOXD2, FOXG1, FOXH1, FOXJ1, FOXJ2, FOXJ3, FOXK1, FOXK2, FOXL2, FOXL2NB, FOXM1, FOXN2, FOXO1, FOXO3, FOXO4, FOXP1, FOXP4, FOXRED1, FOXRED2, FPGS, FPGT, FPGT-TNNI3K, FPR1, FPR3, FRA10AC1,
FRAT1, FRAT2, FREM3, FRG1, FRG1BP, FRMD6-AS1, FRMD8, FRRS1, FRS2, FRS3, FRYL, FSAF1, FSBP, FSCN1, FSD1L, FSIP1, FST, FTH1, FTL, FTO, FTSJ1, FTSJ3, FTX, FUBP1, FUBP3,
FUCA1, FUCA2, FUNDC1, FUNDC2, FURIN, FUS, FUT1, FUT2BP, FUT4, FUZ, FXN, FXR1, FXR2, FXYD5, FXYD7, FYB1, FYCO1, FYN, FYRD1, FYTTD1, FZD1, FZD2, FZD4, FZD5, FZD7,
FZD8, FZD9, FZR1, G2E3, G3BP1, G3BP2, G6PC3, G6PD, GAA, GAB1, GAB2, GAB3, GABARAP, GABARAPL1, GABARAPL2, GABPA, GABPB1, GABPB1-IT1, GABPB2, GABRE, GABRQ, GABRR3, GAD1, GADD45A, GADD45B,
GADD45G, GADD45GIP1, GAK, GAL, GAL3ST4, GALC, GALE, GALK1, GALK2, GALM, GALNS, GALNT1, GALNT10, GALNT11, GALNT12, GALNT18, GALNT2, GALNT4, GALNT5, GALNT6, GALNT7, GALT, GAMT, GAN, GANAB,
GANC, GAPDH, GAPVD1, GAR1, GAREM1, GARIN5A, GARRE1, GARS1, GART, GAS1, GAS2L1, GAS2L3, GAS5, GATA1, GATA2, GATA3, GATAD1, GATAD2A, GATAD2B, GATB, GATC, GATD1, GATD3, GBA1, GBA1LP,
GBA2, GBE1, GBF1, GBGT1, GBP1, GBP3, GBX2, GCA, GCAT, GCC1, GCC2, GCDH, GCFC2, GCH1, GCHFR, GCKR, GCLC, GCLM, GCN1, GCNT2, GCSAML, GCSH, GDA, GDAP1, GDAP2,
GDE1, GDF11, GDF15, GDF2, GDF9, GDI1, GDI2, GDPD1, GDPD5, GDPGP1, GEMIN2, GEMIN4, GEMIN5, GEMIN6, GEMIN7, GEMIN8, GEMIN8P4, GEN1, GET3, GET4, GFER, GFI1B, GFM1, GFM2, GFOD1,
GFOD2, GFOD3P, GFPT1, GFPT2, GFUS, GGA1, GGA2, GGA3, GGACT, GGCT, GGCX, GGH, GGN, GGNBP2, GGPS1, GGT6, GGT7, GHDC, GHITM, GID4, GID8, GIGYF2, GIMAP2, GIN1, GINM1,
GINS1, GINS2, GINS3, GINS4, GIPC1, GIPR, GIT1, GIT2, GJB7, GJC2, GK, GK5, GLA, GLB1, GLB1L, GLB1L2, GLCCI1, GLCE, GLE1, GLG1, GLI1, GLI4, GLMN, GLMP, GLO1,
GLOD4, GLRX, GLRX2, GLRX3, GLRX5, GLS, GLT8D1, GLTP, GLTPD2, GLUD1, GLUL, GLYCTK, GLYR1, GM2A, GMCL1, GMDS, GMEB2, GMFB, GMIP, GMNN, GMPPA, GMPPB, GMPR, GMPR2, GMPS,
GNA11, GNA12, GNA13, GNAI2, GNAI3, GNAQ, GNAZ, GNB1, GNB1L, GNB2, GNB4, GNE, GNG10, GNG3, GNG5, GNG7, GNG8, GNL2, GNL3, GNL3L, GNPAT, GNPDA1, GNPDA2, GNPNAT1, GNPTG,
GNRHR2, GNS, GOLGA1, GOLGA2, GOLGA4, GOLGA5, GOLGA7, GOLGA8A, GOLGA8B, GOLGB1, GOLIM4, GOLM2, GOLPH3, GOLPH3L, GOLT1B, GON4L, GON7, GOPC, GORAB, GORASP1, GORASP2, GOSR1, GOSR2, GOT1, GOT2,
GP1BB, GP6, GPAA1, GPALPP1, GPAM, GPAT4, GPATCH1, GPATCH11, GPATCH2L, GPATCH3, GPATCH4, GPATCH8, GPBP1, GPBP1L1, GPC1, GPC2, GPC5, GPCPD1, GPD1L, GPD2, GPHN, GPHRA, GPHRB, GPI, GPIHBP1,
GPKOW, GPN1, GPN2, GPN3, GPR107, GPR108, GPR137, GPR137C, GPR148, GPR15, GPR153, GPR155, GPR157, GPR176, GPR180, GPR19, GPR22, GPR3, GPR4, GPR63, GPR85, GPRASP3, GPRIN1, GPS1, GPSM2,
GPT2, GPX4, GRAP2, GRB10, GRB2, GRB7, GRHL1, GRHPR, GRIK5, GRIN1, GRINA, GRIPAP1, GRK3, GRK4, GRK5, GRK6, GRM8, GRN, GRPEL1, GRPEL2, GRSF1, GRTP1, GRWD1, GSDMB, GSDMD,
GSE1, GSK3A, GSK3B, GSN, GSPT1, GSR, GSS, GSTA4, GSTCD, GSTK1, GSTM2, GSTM3, GSTM4, GSTO1, GSTP1, GSTT1, GSTZ1, GTF2A1, GTF2A2, GTF2B, GTF2E1, GTF2E2, GTF2F1, GTF2F2, GTF2H1,
GTF2H2C, GTF2H2C_2, GTF2H3, GTF2H5, GTF2I, GTF2IRD1, GTF2IRD2, GTF2IRD2B, GTF3A, GTF3C1, GTF3C2, GTF3C3, GTF3C4, GTF3C5, GTF3C6, GTPBP1, GTPBP10, GTPBP2, GTPBP3, GTPBP4, GTPBP8, GTSE1, GTSE1-DT, GTSF1, GTSF1L,
GUCD1, GUF1, GUK1, GULP1, GUSB, GUSBP1, GUSBP11, GUSBP2, GUSBP4, GXYLT1, GYG1, GYPA, GYPB, GYPC, GYPE, GYS1, H1-0, H1-10, H1-10-AS1, H1-2, H1-3, H1-4, H1-5, H2AC11, H2AC12,
H2AC13, H2AC14, H2AC15, H2AC16, H2AC17, H2AC18, H2AC19, H2AC20, H2AC21, H2AC25, H2AC4, H2AC6, H2AC7, H2AC8, H2AX, H2AZ1, H2AZ2, H2BC10, H2BC11, H2BC12, H2BC13, H2BC15, H2BC17, H2BC18, H2BC20P,
H2BC21, H2BC26, H2BC4, H2BC5, H2BC7, H2BC8, H2BC9, H3-3A, H3-3B, H3C1, H3C10, H3C12, H3C13, H3C2, H3C4, H3C7, H3P6, H4C1, H4C11, H4C12, H4C2, H4C3, H4C4, H4C5, H4C8,
H4C9, H6PD, HABP4, HACD2, HACD3, HACE1, HACL1, HACL2, HADH, HADHA, HADHB, HAGH, HAGHL, HAO2, HAPSTR1, HARBI1, HARS1, HARS2, HASPIN, HAT1, HAUS1, HAUS2, HAUS3, HAUS4, HAUS5,
HAUS6, HAUS7, HAUS8, HAX1, HBA1, HBBP1, HBD, HBE1, HBG1, HBG2, HBP1, HBQ1, HBS1L, HBZ, HCCS, HCFC1, HCFC1R1, HCFC2, HCG11, HCG18, HCG25, HCG4, HCN3, HCST, HDAC1,
HDAC10, HDAC11, HDAC2, HDAC3, HDAC4, HDAC5, HDAC6, HDAC7, HDAC8, HDDC2, HDDC3, HDGF, HDGFL2, HDGFL3, HDHD2, HDHD3, HDHD5-AS1, HDIP1, HDLBP, HEATR1, HEATR5A, HEATR5B, HEATR6, HEBP1, HEBP2,
HECA, HECTD1, HECTD2, HECTD3, HECTD4, HELB, HELLS, HELQ, HELZ, HELZ2, HEMGN, HEMK1, HEMK2, HEPH, HERC1, HERC3, HERC4, HERC5, HERC6, HERPUD1, HERPUD2, HES1, HES3, HES4, HES6,
HES7, HEXA, HEXA-AS1, HEXB, HEXD, HEXIM1, HEXIM2, HEY1, HEY2, HEYL, HFE, HFM1, HGS, HGSNAT, HHEX, HIBADH, HIBCH, HID1, HIF1A, HIF1A-AS2, HIF1AN, HIGD1A, HIGD2A, HIGD2B, HIKESHI,
HILPDA, HINFP, HINT1, HINT2, HINT3, HIP1, HIP1R, HIPK1, HIPK2, HIPK3, HIRA, HIRIP3, HIVEP1, HJURP, HK2, HLA-E, HLA-H, HLCS, HLF, HLTF, HLX, HM13, HMBOX1, HMBS, HMCES,
HMG20A, HMG20B, HMGA1, HMGB1, HMGB2, HMGB3, HMGCL, HMGCR, HMGCS1, HMGN1, HMGN2, HMGN3, HMGN4, HMGN5, HMGXB3, HMGXB4, HMMR, HMOX2, HMSD, HMX3, HNF4G, HNMT, HNRNPA0, HNRNPA1, HNRNPA1L2,
HNRNPA1P10, HNRNPA2B1, HNRNPA3, HNRNPAB, HNRNPC, HNRNPD, HNRNPDL, HNRNPF, HNRNPH1, HNRNPH2, HNRNPH3, HNRNPK, HNRNPKP3, HNRNPL, HNRNPLL, HNRNPM, HNRNPR, HNRNPU, HNRNPUL1, HNRNPUL2, HNRNPUL2-BSCL2, HOMER1, HOMEZ, HOOK2, HOOK3,
HOXB2, HOXB3, HOXB4, HOXB6, HOXB9, HOXC10, HOXC13, HOXC4, HOXC5, HOXC6, HOXC9, HP1BP3, HPCA, HPCAL1, HPCAL4, HPD, HPF1, HPN, HPRT1, HPS1, HPS3, HPS4, HPS5, HPS6, HRAS,
HRC, HRH1, HROB, HS1BP3, HS2ST1, HS3ST3A1, HS3ST3B1, HS3ST5, HS6ST1, HSBP1, HSCB, HSD11B1L, HSD11B2, HSD17B10, HSD17B11, HSD17B12, HSD17B4, HSD3B7, HSDL1, HSDL2, HSF1, HSF2, HSF2BP, HSF4, HSP90AA1,
HSP90AB1, HSP90B1, HSPA13, HSPA14, HSPA1L, HSPA4, HSPA4L, HSPA5, HSPA6, HSPA8, HSPA9, HSPB1, HSPB6, HSPB9, HSPBAP1, HSPBP1, HSPD1, HSPE1, HSPE1-MOB4, HSPG2, HSPH1, HTATIP2, HTATSF1, HTR3C, HTR5A,
HTR7P1, HTRA2, HTT, HTT-AS, HUS1, HUS1B, HUWE1, HYAL2, HYAL3, HYCC1, HYCC2, HYKK, HYLS1, HYMAI, HYOU1, HYPK, IARS1, IARS2, IBA57, IBTK, ICA1, ICAM1, ICAM4, ICAM5, ICE1,
ICE2, ICMT, ID1, ID2, ID3, IDE, IDH1, IDH2, IDH3A, IDH3B, IDH3G, IDI1, IDNK, IDO1, IDS, IDUA, IER2, IER3, IER3IP1, IER5, IER5L, IFFO2, IFI16, IFI27, IFI27L1,
IFI30, IFI35, IFI6, IFIH1, IFIT1, IFIT2, IFIT3, IFIT5, IFITM1, IFITM2, IFITM3, IFNAR1, IFNAR2, IFNG, IFNGR1, IFNGR2, IFNL1, IFRD1, IFRD2, IFT122, IFT140, IFT172, IFT20, IFT22, IFT25,
IFT27, IFT38, IFT43, IFT46, IFT52, IFT54, IFT56, IFT57, IFT70A, IFT70B, IFT74, IFT80, IFT81, IFT88, IGBP1, IGF1, IGF1R, IGF2BP1, IGF2BP2, IGF2BP3, IGF2R, IGFBP7, IGFLR1, IGHMBP2, IGIP,
IGSF3, IGSF8, IGSF9, IK, IKBIP, IKBKB, IKBKG, IKZF1, IKZF4, IKZF5, IL10, IL10RA, IL10RB, IL11RA, IL12A, IL12B, IL12RB1, IL13RA1, IL15, IL15RA, IL17RA, IL17RC, IL17RD, IL18, IL18BP,
IL18RAP, IL1RAPL2, IL20RB, IL21R, IL22RA1, IL22RA2, IL23A, IL23R, IL27RA, IL2RG, IL36A, IL40, IL4I1, IL6, IL6R, IL6ST, ILF2, ILF3, ILK, ILKAP, ILRUN, IMMP1L, IMMP2L, IMMT, IMP3,
IMP4, IMPA1, IMPA2, IMPACT, IMPDH1, IMPDH2, INAFM1, INCA1, INCENP, INF2, ING1, ING2, ING3, ING4, ING5, INHA, INHBE, INIP, INKA1, INKA2, INO80, INO80B, INO80B-WBP1, INO80C, INO80D,
INO80E, INPP4A, INPP5A, INPP5D, INPP5E, INPP5F, INPP5K, INPPL1, INSIG1, INSIG2, INSL6, INSR, INSRR, INTS1, INTS10, INTS11, INTS12, INTS13, INTS14, INTS15, INTS2, INTS3, INTS4, INTS5, INTS6,
INTS6L, INTS7, INTS8, INTS9, INTU, INVS, IP6K1, IP6K2, IPMK, IPO11, IPO13, IPO4, IPO7, IPO8, IPO9, IPPK, IQCB1, IQCC, IQCE, IQCH, IQCK, IQCN, IQGAP1, IQGAP2, IQGAP3,
IQUB, IRAG1-AS1, IRAK1, IRAK1BP1, IRAK2, IRAK4, IREB2, IRF1, IRF2, IRF2BP1, IRF2BP2, IRF2BPL, IRF3, IRF6, IRF7, IRF9, IRGQ, IRS2, IRX5, ISCA1, ISCA2, ISCU, ISG15, ISG20, ISG20L2,
ISL2, ISOC1, ISOC2, IST1, ISX, ISY1, ISY1-RAB43, ISYNA1, ITCH, ITFG1, ITFG2, ITGA2B, ITGA5, ITGAV, ITGB1, ITGB1BP1, ITGB1BP2, ITGB3, ITGB3BP, ITGB5, ITGB7, ITIH4, ITM2A, ITM2B, ITM2C,
ITPA, ITPK1, ITPK1-AS1, ITPKA, ITPKC, ITPR1, ITPR2, ITPR3, ITPRID1, ITPRID2, ITPRIP, ITPRIPL1, ITSN1, ITSN2, IVNS1ABP, IWS1, IZUMO1, IZUMO4, JADE1, JADE2, JADE3, JAG1, JAG2, JAGN1, JAK1,
JAK2, JAKMIP1, JARID2, JKAMP, JMJD1C, JMJD4, JMJD6, JMJD7, JMJD7-PLA2G4B, JMJD8, JMY, JOSD1, JOSD2, JPT1, JPT2, JPX, JRK, JRKL, JTB, JUN, JUNB, JUND, JUP, KANK1, KANK2,
KANK3, KANSL1L, KANSL2, KANSL3, KARS1, KAT2A, KAT2B, KAT5, KAT6A, KAT6B, KAT7, KAT8, KATNA1, KATNAL1, KATNB1, KATNBL1, KATNIP, KAZALD1, KBTBD2, KBTBD3, KBTBD4, KBTBD6, KBTBD7, KBTBD8, KCMF1,
KCNA7, KCNAB2, KCNC3, KCNC4, KCNG3, KCNH1, KCNH2, KCNH4, KCNH5, KCNH6, KCNH8, KCNJ11, KCNJ15, KCNJ5-AS1, KCNK1, KCNK13, KCNK5, KCNMB3, KCNN3, KCNQ1, KCNQ1DN, KCNQ1OT1, KCNQ4, KCNQ5, KCNRG,
KCNS3, KCTD10, KCTD11, KCTD13, KCTD15, KCTD16, KCTD17, KCTD18, KCTD19, KCTD2, KCTD20, KCTD21, KCTD3, KCTD5, KCTD6, KCTD7, KCTD9, KDELR1, KDELR2, KDM1A, KDM1B, KDM2A, KDM3A, KDM3B, KDM4A,
KDM4B, KDM4C, KDM4D, KDM5A, KDM5B, KDM5C, KDM6A, KDM7A, KDM8, KDSR, KEAP1, KEL, KGD4, KHDC1, KHDC4, KHDRBS1, KHK, KHNYN, KHSRP, KIAA0040, KIAA0232, KIAA0319L, KIAA0513, KIAA0586, KIAA0753,
KIAA0825, KIAA0930, KIAA1143, KIAA1191, KIAA1328, KIAA1586, KIAA1958, KIAA2013, KICS2, KIDINS220, KIF11, KIF13A, KIF13B, KIF14, KIF15, KIF16B, KIF17, KIF18A, KIF18B, KIF19, KIF1B, KIF1C, KIF20A, KIF20B, KIF21A,
KIF21B, KIF22, KIF23, KIF24, KIF27, KIF2A, KIF2C, KIF3A, KIF3B, KIF3C, KIF4A, KIF5A, KIF5B, KIF5C, KIF6, KIF9, KIFAP3, KIFBP, KIFC2, KIFC3, KIN, KIRREL2, KISS1R, KIZ, KLC1,
KLC2, KLC3, KLC4, KLF1, KLF10, KLF11, KLF13, KLF15, KLF16, KLF3, KLF4, KLF5, KLF6, KLF7, KLF9, KLHDC1, KLHDC10, KLHDC2, KLHDC3, KLHDC4, KLHDC7A, KLHDC8B, KLHDC9, KLHL10, KLHL11,
KLHL12, KLHL15, KLHL17, KLHL18, KLHL2, KLHL20, KLHL21, KLHL22, KLHL23, KLHL24, KLHL25, KLHL26, KLHL27, KLHL28, KLHL32, KLHL36, KLHL4, KLHL42, KLHL5, KLHL6, KLHL7, KLHL8, KLK13, KLK4, KLK8,
KLKB1, KLLN, KLRC4, KLRC4-KLRK1, KMO, KMT2A, KMT2C, KMT2D, KMT2E, KMT5A, KMT5B, KMT5C, KNL1, KNOP1, KNSTRN, KNTC1, KPNA1, KPNA2, KPNA3, KPNA4, KPNA5, KPNA6, KPNB1, KPTN, KRABD2,
KRABD3, KRABD4, KRAS, KRCC1, KREMEN1, KREMEN2, KRI1, KRIT1, KRR1, KRT10, KRT10-AS1, KRT12, KRT18, KRT19, KRT8, KRTAP12-1, KRTCAP2, KRTCAP3, KTI12, KTN1, KTN1-AS1, KXD1, KYAT1, KYAT3, L1CAM,
L2HGDH, L3HYPDH, L3MBTL2, L3MBTL3, LACTB, LACTB2, LAGE3, LAIR1, LAMA5, LAMB2, LAMP1, LAMP2, LAMP3, LAMTOR1, LAMTOR2, LAMTOR3, LAMTOR4, LAMTOR5, LANCL1, LANCL2, LAP3, LAPTM4A, LAPTM4B, LAPTM5, LARGE1,
LARGE2, LARP1, LARP1B, LARP4, LARP4B, LARP7, LARS1, LARS2, LAS1L, LASP1, LATS1, LBH, LBR, LBX2, LCA5, LCA5L, LCE5A, LCK, LCLAT1, LCMT1, LCMT2, LCN15, LCOR, LCORL, LCP1,
LDAF1, LDAH, LDB1, LDHA, LDHB, LDLR, LDLRAP1, LEAP2, LEF1, LEKR1, LEMD2, LEMD3, LENEP, LENG1, LENG8, LENG9, LEO1, LEPR, LEPROT, LEPROTL1, LETM1, LETM2, LETMD1, LGALS1, LGALS12,
LGALS3BP, LGALS8, LGALS8-AS1, LGALS9, LGR4, LHB, LHFPL5, LHPP, LHX4, LIAS, LIG1, LIG3, LIG4, LIMA1, LIMD1, LIMK1, LIMK2, LIMS1, LIN28B, LIN37, LIN52, LIN54, LIN7B, LIN7C, LIN9,
LINC00051, LINC00102, LINC00111, LINC00115, LINC00173, LINC00200, LINC00221, LINC00226, LINC00235, LINC00239, LINC00240, LINC00265, LINC00273, LINC00324, LINC00339, LINC00466, LINC00467, LINC00470, LINC00471, LINC00515, LINC00520, LINC00526, LINC00596, LINC00652, LINC00685,
LINC01011, LINC01194, LINC01465, LINC01547, LINC01553, LINC01816, LINC02693, LINC02860, LINC02870, LINC02897, LINS1, LIPC, LIPG, LIPT1, LIPT2, LIX1L, LLGL1, LLGL2, LLPH, LMAN1, LMAN2, LMAN2L, LMBR1, LMBR1L, LMBRD1,
LMBRD2, LMF2, LMLN, LMNA, LMNB1, LMNB2, LMNTD2, LMO2, LMO4, LMTK2, LNP1, LNPEP, LNPK, LNX2, LOC100126784, LOC100128164, LOC100128288, LOC100129361, LOC100129518, LOC100129917, LOC100129931, LOC100130093, LOC100130298, LOC100130417, LOC100130691,
LOC100130700, LOC100130880, LOC100130950, LOC100130987, LOC100131347, LOC100131564, LOC100131655, LOC100132352, LOC100132356, LOC100133091, LOC100133315, LOC100192426, LOC100240735, LOC100268168, LOC100270746, LOC100270804, LOC100272217, LOC100287015, LOC100287042, LOC100287944, LOC100288069, LOC100288181, LOC100288842, LOC100288846, LOC100289230,
LOC100289361, LOC100289495, LOC100289511, LOC100289561, LOC100294362, LOC100303749, LOC100499484, LOC100505549, LOC100505622, LOC100505666, LOC100505715, LOC100505795, LOC100505841, LOC100505978, LOC100506023, LOC100506083, LOC100506207, LOC100506321, LOC100506368, LOC100506469, LOC100506548, LOC100506713, LOC100506746, LOC100506804, LOC100506844,
LOC100507053, LOC100507217, LOC100507250, LOC100507346, LOC100507351, LOC100507373, LOC100507377, LOC100507424, LOC100507462, LOC100507501, LOC100507557, LOC100507564, LOC100507634, LOC100630918, LOC100630923, LOC113230, LOC143666, LOC145474, LOC145783, LOC148413, LOC148696, LOC148709, LOC150776, LOC151174, LOC152225,
LOC153684, LOC155060, LOC220729, LOC256880, LOC257396, LOC283194, LOC283335, LOC283922, LOC284023, LOC284632, LOC284788, LOC284865, LOC284950, LOC285074, LOC285484, LOC285626, LOC286059, LOC286190, LOC286367, LOC339807, LOC339874, LOC344967, LOC374443, LOC388553, LOC389247,
LOC389705, LOC391322, LOC399815, LOC400655, LOC400927, LOC401052, LOC439994, LOC440028, LOC440173, LOC440600, LOC440700, LOC441204, LOC441242, LOC441601, LOC441666, LOC554206, LOC554223, LOC642236, LOC642361, LOC642846, LOC642852, LOC643201, LOC643339, LOC643387, LOC643542,
LOC643770, LOC643923, LOC644145, LOC644656, LOC644961, LOC645513, LOC645752, LOC646626, LOC646762, LOC646903, LOC646938, LOC647323, LOC648691, LOC652276, LOC654342, LOC728175, LOC728613, LOC728730, LOC728739, LOC728743, LOC728752, LOC728819, LOC729506, LOC729609, LOC730101,
LOC81691, LOC93622, LOH12CR2, LONP1, LONP2, LONRF1, LONRF3, LOXL3, LPAL2, LPAR5, LPCAT1, LPCAT2, LPCAT3, LPCAT4, LPGAT1, LPIN1, LPIN2, LPIN3, LPXN, LRATD1, LRATD2, LRBA, LRCH3, LRCH4, LRFN4,
LRG1, LRIF1, LRIG1, LRIG2, LRP1, LRP10, LRP11, LRP12, LRP5, LRP6, LRP8, LRPAP1, LRPPRC, LRR1, LRRC1, LRRC14, LRRC20, LRRC23, LRRC24, LRRC25, LRRC27, LRRC28, LRRC3, LRRC32, LRRC36,
LRRC37A3, LRRC40, LRRC41, LRRC42, LRRC45, LRRC46, LRRC47, LRRC56, LRRC57, LRRC58, LRRC59, LRRC61, LRRC70, LRRC71, LRRC73, LRRC75B, LRRC8A, LRRC8B, LRRC8D, LRRCC1, LRRD1, LRRFIP2, LRRIQ3, LRRN3, LRSAM1,
LRTM1, LRTOMT, LRWD1, LSG1, LSM1, LSM10, LSM11, LSM12, LSM14A, LSM14B, LSM3, LSM4, LSM5, LSM6, LSM7, LSR, LSS, LTA4H, LTAP1, LTBP1, LTBR, LTK, LTN1, LTO1, LTV1,
LUC7L, LUC7L2, LUC7L3, LUZP1, LUZP6, LXN, LY6E, LY6E-DT, LY86-AS1, LY96, LYAR, LYL1, LYN, LYNX1, LYPD3, LYPLA1, LYPLA2, LYPLAL1, LYRM1, LYRM2, LYRM4, LYRM7, LYRM9, LYSET, LYSMD1,
LYSMD3, LYSMD4, LYST, LZIC, LZTFL1, LZTR1, LZTS2, M6PR, MACC1, MACF1, MACIR, MACO1, MACROD1, MACROH2A1, MACROH2A2, MAD1L1, MAD2L1, MAD2L1BP, MAD2L2, MADD, MAEA, MAF1, MAFA, MAFF, MAFG,
MAFG-AS1, MAFK, MAGEA12, MAGEA8, MAGEB1, MAGEB2, MAGEC1, MAGEC2, MAGED1, MAGED2, MAGEF1, MAGEH1, MAGI3, MAGIX, MAGOH, MAGOHB, MAGT1, MAIP1, MAK, MAK16, MALAT1, MALSU1, MALT1, MAML1, MAML3,
MAMSTR, MAN1A1, MAN1A2, MAN1B1, MAN1C1, MAN2A1, MAN2A2, MAN2B1, MAN2B2, MAN2C1, MANBA, MANBAL, MANEA, MANF, MANSC1, MAOA, MAP1A, MAP1B, MAP1LC3B, MAP1LC3B2, MAP1LC3C, MAP1S, MAP2K1, MAP2K2, MAP2K3,
MAP2K4, MAP2K5, MAP2K7, MAP3K1, MAP3K10, MAP3K11, MAP3K12, MAP3K14, MAP3K21, MAP3K3, MAP3K4, MAP3K5, MAP3K6, MAP3K7, MAP3K8, MAP3K9, MAP4, MAP4K1, MAP4K2, MAP4K3, MAP4K4, MAP4K5, MAP7, MAP7D1, MAP7D2,
MAPDA, MAPK1, MAPK12, MAPK14, MAPK15, MAPK1IP1L, MAPK3, MAPK6, MAPK7, MAPK8IP1, MAPK8IP3, MAPK9, MAPKAP1, MAPKAPK2, MAPKAPK3, MAPKAPK5, MAPKAPK5-AS1, MAPKBP1, MAPRE1, MAPRE3, MARCHF2, MARCHF3, MARCHF5, MARCHF6, MARCHF7,
MARCHF8, MARCHF9, MARCKS, MARCKSL1, MARF1, MARK2, MARK3, MARK4, MARS1, MARS2, MAST1, MAST2, MAST3, MASTL, MAT1A, MAT2A, MAT2B, MATCAP1, MATCAP2, MATR3, MAU2, MAVS, MAX, MAZ, MBD1,
MBD2, MBD3, MBD4, MBD5, MBD6, MBIP, MBLAC1, MBLAC2, MBNL1, MBNL2, MBOAT1, MBOAT2, MBOAT4, MBOAT7, MBTD1, MBTPS1, MBTPS2, MC1R, MCAM, MCAT, MCCC1, MCCC2, MCEE, MCF2L2, MCFD2,
MCL1, MCM10, MCM2, MCM3, MCM3AP, MCM3AP-AS1, MCM4, MCM5, MCM6, MCM7, MCM8, MCMBP, MCOLN1, MCPH1, MCRIP1, MCRIP2, MCRS1, MCTS1, MCTS2, MCU, MCUB, MCUR1, MDC1, MDGA1, MDH1,
MDH1B, MDH2, MDK, MDM2, MDM4, MDN1, MDP1, ME1, ME2, MEA1, MEAF6, MEAK7, MECP2, MECR, MED1, MED10, MED11, MED12, MED13, MED13L, MED14, MED15, MED16, MED17, MED18,
MED19, MED20, MED21, MED22, MED23, MED24, MED25, MED26, MED27, MED28, MED29, MED30, MED31, MED4, MED6, MED7, MED8, MED9, MEF2A, MEF2B, MEF2D, MEGF6, MEGF8, MEGF9, MEIG1,
MEIOB, MEIS1, MEIS2, MELK, MELTF, MEMO1, MEN1, MEP1B, MEPCE, MERTK, MESD, MESP2, METAP1, METAP1D, METAP2, METRN, METTL1, METTL13, METTL14, METTL15, METTL16, METTL17, METTL18, METTL21A, METTL22,
METTL23, METTL25, METTL25B, METTL26, METTL27, METTL2A, METTL2B, METTL3, METTL4, METTL5, METTL6, METTL8, METTL9, MEX3A, MEX3B, MEX3C, MEX3D, MFAP1, MFAP3, MFAP3L, MFF, MFGE8, MFHAS1, MFN1, MFN2,
MFSD1, MFSD11, MFSD12, MFSD2B, MFSD8, MGA, MGAM, MGAT2, MGAT4A, MGAT4B, MGC12916, MGC16275, MGC72080, MGME1, MGRN1, MGST2, MGST3, MIA2, MIA3, MIAT, MIB1, MIB2, MICAL1, MICAL2, MICALL1,
MICALL2, MICOS10, MICOS10-NBL1, MICOS13, MICU1, MICU2, MICU3, MID1IP1, MIDEAS, MIDN, MIEF1, MIEF2, MIEN1, MIER1, MIER2, MIER3, MIF, MIF4GD, MIGA1, MIGA2, MIIP, MIMS1, MIMS2, MINDY1, MINDY2
